Organism: Caenorhabditis elegans
Source: WormBase phenotype annotations

Genes whose perturbation gives this phenotype (81):
- tbx-33 (Putative T-box protein 33): (RNAi) WBPaper00046953
- mys-2 (Histone acetyltransferase): (RNAi) WBPaper00046953
- scly-1 (Selenocysteine lyase): (RNAi) WBPaper00046953
- vps-37 (VPS37 C-terminal domain-containing protein): (RNAi) WBPaper00046953
- cbp-1 (Protein cbp-1): (RNAi) WBPaper00046953
- rps-9 (Small ribosomal subunit protein uS4): (RNAi) WBPaper00046953
- leo-1 (RNA polymerase-associated protein LEO1): (RNAi) WBPaper00046953
- frg-1 (Protein FRG1 homolog): (RNAi) WBPaper00046953
- egl-27 (Egg-laying defective protein 27;GATA-type domain-containing protein): (RNAi) WBPaper00046953
- mom-2 (Protein mom-2): (RNAi) WBPaper00046953
- syf-2 (Pre-mRNA-splicing factor syf-2): (RNAi) WBPaper00046953
- nob-1 (Homeobox protein nob-1): (RNAi) WBPaper00046953
- skr-2 (Skp1-related protein): (RNAi) WBPaper00046953
- dpy-22 (Mediator of RNA polymerase II transcription subunit 12): (RNAi) WBPaper00046953
- grh-1 (GRHL1/CP2 C-terminal domain-containing protein;Grainyhead-like protein 1 homolog;Grh/CP2 DB domain-containing protein): (RNAi) WBPaper00046953
- swsn-3 (HMG box domain-containing protein): (RNAi) WBPaper00046953
- nhr-25 (Nuclear hormone receptor family member nhr-25): (RNAi) WBPaper00046953
- mex-6 (Zinc finger protein mex-6): (RNAi) WBPaper00046953
- lin-40 (DIOX_N domain-containing protein;ELM2 domain-containing protein): (RNAi) WBPaper00046953
- mex-1 (C3H1-type domain-containing protein): (RNAi) WBPaper00046953
- pop-1 (Protein pop-1): (RNAi) WBPaper00046953
- lit-1 (Serine/threonine kinase NLK): (RNAi) WBPaper00046953
- ham-1 (Stork-head box protein ham-1): (RNAi) WBPaper00046953
- pes-1 (Forkhead box protein pes-1): (RNAi) WBPaper00046953
- cogc-2 (Conserved oligomeric Golgi complex subunit 2): (RNAi) WBPaper00046953
- srpa-72 (Signal recognition particle subunit SRP72): (RNAi) WBPaper00046953
- die-1 (C2H2-type domain-containing protein): (RNAi) WBPaper00046953
- mom-5 (Protein mom-5): (RNAi) WBPaper00046953
- mdt-11 (Mediator of RNA polymerase II transcription subunit 11): (RNAi) WBPaper00046953
- F57C9.4 (C2H2-type domain-containing protein): (RNAi) WBPaper00046953
- lex-1 (Tat-binding homolog 7): (RNAi) WBPaper00046953
- rnp-7 (U1 small nuclear ribonucleoprotein 70 kDa): (RNAi) WBPaper00046953
- plp-1 (Transcriptional activator plp-1): (RNAi) WBPaper00046953
- cdk-8 (Cyclin-dependent kinase 8): (RNAi) WBPaper00046953
- pfd-1 (putative prefoldin subunit 1): (RNAi) WBPaper00046953
- wrm-1 (Armadillo repeat-containing protein wrm-1): (RNAi) WBPaper00046953
- ceh-43 (Homeobox domain-containing protein;Homeobox protein ceh-43): (RNAi) WBPaper00046953
- npp-2 (Nuclear pore complex protein Nup85): (RNAi) WBPaper00046953
- cul-1 (Cullin-1): (RNAi) WBPaper00046953
- smo-1 (Small ubiquitin-related modifier): (RNAi) WBPaper00046953
- gei-17 (E3 SUMO-protein ligase gei-17): (RNAi) WBPaper00046953
- let-526 (ARID domain-containing protein): (RNAi) WBPaper00046953
- rbm-39 (RRM domain-containing protein): (RNAi) WBPaper00046953
- Y92H12A.8 (ncRNA): (allele) WBPaper00005375
- cbp-2 (histone acetyltransferase): (RNAi) WBPaper00046953
- ifa-1 (Intermediate filament protein A;Intermediate filament protein ifa-1): (RNAi) WBPaper00046953
- src-1 (Tyrosine protein-kinase src-1): (allele) WBPaper00005375; (RNAi) WBPaper00046953
- lag-1 (Suppressor of hairless protein homolog): (RNAi) WBPaper00046953
- lin-23 (F-box domain-containing protein;F-box/WD repeat-containing protein lin-23): (RNAi) WBPaper00046953
- egl-18 (Putative transcription factor egl-18): (RNAi) WBPaper00046953
- dpy-28 (Condensin complex subunit 1): (RNAi) WBPaper00046953
- ykt-6 (synaptobrevin family protein): (RNAi) WBPaper00046953
- hlh-2 (Helix-loop-helix protein hlh-2): (RNAi) WBPaper00046953
- tbp-1 (TATA-box-binding protein): (RNAi) WBPaper00046953
- par-2 (RING-type domain-containing protein): (RNAi) WBPaper00046953
- cpt-2 (Calponin-homology (CH) domain-containing protein;Choline/carnitine acyltransferase domain-containing protein): (RNAi) WBPaper00046953
- W06E11.1 (RNB domain-containing protein): (RNAi) WBPaper00046953
- ubc-9 (SUMO-conjugating enzyme UBC9): (RNAi) WBPaper00046953
- pal-1 (Homeobox protein pal-1): (RNAi) WBPaper00046953
- kin-19 (Casein kinase I isoform alpha): (RNAi) WBPaper00046953
- mpdu-1 (Mannose-P-dolichol utilization defect 1 protein homolog): (RNAi) WBPaper00046953
- pie-1 (Pharynx and intestine in excess protein 1): (RNAi) WBPaper00046953
- epc-1 (Enhancer of polycomb-like protein): (RNAi) WBPaper00046953
- Y92H12A.t1 (tRNA-Arg): (allele) WBPaper00005375
- dsh-2 (DiSHevelled related): (RNAi) WBPaper00046953
- efl-1 (E2F/DP family winged-helix DNA-binding domain-containing protein): (RNAi) WBPaper00046953
- unc-62 (Homeobox protein unc-62): (RNAi) WBPaper00046953
- ref-1 (Regulator of fusion ref-1): (RNAi) WBPaper00046953
- ddx-23 (putative ATP-dependent RNA helicase DDX23): (RNAi) WBPaper00046953
- gsk-3 (Glycogen synthase kinase-3): (RNAi) WBPaper00046953
- snfc-5 (SWI/SNF Subunit INI1 DNA binding domain-containing protein): (RNAi) WBPaper00046953
- tads-1 (Replication termination factor 2): (RNAi) WBPaper00046953
- hat-1 (Histone acetyltransferase type B catalytic subunit): (RNAi) WBPaper00046953
- par-6 (Partitioning defective protein 6): (RNAi) WBPaper00046953
- skn-1 (BZIP domain-containing protein;Protein skinhead-1): (RNAi) WBPaper00046953
- K12C11.1 (Peptidase M24 domain-containing protein;Xaa-Pro dipeptidase): (RNAi) WBPaper00046953
- arx-1 (Actin-related protein 3): (RNAi) WBPaper00046953
- myrf-1 (Myelin regulatory factor homolog 1, N-terminal): (RNAi) WBPaper00046953
- ceh-13 (Homeobox protein ceh-13): (RNAi) WBPaper00046953
- sel-8 (Protein lag-3): (RNAi) WBPaper00046953
- sptf-3 (Specificity protein transcription factor 3): (RNAi) WBPaper00046953

Phenotype: sister cell division timing asynchrony reduced
Animals exhibit sister cells that have lost otherwise normal asynchrony of cell division timing, compared to control animals. This results in sister cells aberrantly dividing in synchrony.
Identifier: WBPhenotype:0002369
Parent terms: is a cell division variant
